HP_LIMB_HYPERTONIA
Homo sapiens, MSigDB 2026.2.Hs, Human Phenotype Ontology

Limb hypertonia

Exact source: HP:0002509

Members (184):
AARS1, ACTL6B, ADCY5, ADGRG1, AFG2A, AFG3L2, ALDH18A1, ALG11, AP3B2, AP4M1, ARSI, ARV1, ASNS, ASXL1, ASXL2, ATL1, ATP1A2, ATP1A3, ATP6V1A, ATRX, BRAT1, BRF1, CACNA1A, CACNA1B, CACNA1G,
CACNA2D1, CAMSAP1, CDC42BPB, CDK19, CELF2, CHASERR, CLDN11, CLP1, CLTC, CNKSR2, COG4, CYFIP2, DALRD3, DDC, DEPDC5, DHDDS, DHPS, DNAJC12, DNAJC6, DNM1, DOCK6, DPH5, DYRK1A, EBP, EEF1A2,
ELOVL4, EMC1, EPG5, ERCC1, ERCC6, ERCC8, ESAM, FA2H, FBXO28, FGF12, FGF13, FOXG1, FRMD4A, FZR1, GABBR2, GABRA2, GABRA5, GABRB2, GABRG2, GCH1, GDAP2, GFM2, GNB1, GPHN, GRIK2,
GRIN2D, GRM7, GTF3C3, GTPBP2, H4C5, HCN1, HK1, IFIH1, INPP4A, JKAMP, KAT6A, KATNB1, KCNA2, KCNB1, KCNC2, KCNH5, KDM1A, KDM2B, KDM5C, KIDINS220, KIF5A, KIFBP, LBR, LGI1, MAL,
MDGA2, MED11, MINPP1, MTPAP, MTRR, NCAPD3, NDUFA9, NDUFC2, NECAP1, NOTCH3, NTRK2, NUS1, OSTM1, PACS2, PARS2, PCCA, PCCB, PDHA1, PGBD5, PI4K2A, PI4KA, PIGA, PIGP, PLAA, PNPT1,
POLR3A, PPP3CA, PRDM13, PRPS1, PTS, PYCR2, RARS1, RBSN, RHOBTB2, RNU5B-1, RNU7-1, RTN2, SCN1A, SCN3A, SCN8A, SCO2, SDHA, SDHAF1, SDHB, SDHD, SEPSECS, SLC13A5, SLC16A2, SLC1A2, SLC25A19,
SLC30A9, SLC31A1, SLC33A1, SLC35C1, SLC38A3, SLC39A14, SLC6A3, SMG9, SPG7, SPR, SPTAN1, SRPX2, SYNGAP1, SYNJ1, SZT2, TARS2, TM2D3, TMEM63B, TRAK1, TSEN15, TSEN2, TSEN34, TSEN54, TUBA4A, UBA5,
UBTF, UFC1, UFSP2, UNC13A, USP8, VPS37A, WARS2, WDR48, YWHAG
